PMC5684139-41467 2017 1747 MOESM11 ESM.xlsx-AFib Heatmap UP-Gene Names
Homo sapiens, Enrichr library Rummagene signatures

Study: PMC5684139
Set type: gene sets mined from supplementary tables of open-access papers
Resource: https://rummagene.com/

Labelled up (753):
UGGT1, P4HB, PYGL, PRPF4, GNAS, CPSF2, GNPDA2, CLTC, RPL22, CCT4, CPQ, KIF13B, LMAN2, NPLOC4, GLYR1, SNX6, ARMCX2, LPIN1, NRBP1, PGM3, CRELD1, MT-CYB, HOMER1, COL8A1, NUCLEOLIN,
COX15, RAB6C, PSMD13, XRCC5, CACYBP, CAP1, SLC25A13, GYS1, XIRP1, RPS20, CUX1, COMMD9, PTPRF, HK1, RABEP2, AMPD2, FMNL3, MAPRE1, ALDH9A1, STAT1, ABHD16A, PSMB3, SMPX, XPO5, SPR,
DCUN1D1, HIBCH, BAX, CKAP5, TUBA8, YWHAH, SELENOO, IPO7, OBSL1, DBI, PTPN11, GNAI3, STX4, RPL4, USP9X, SBK3, SYNPO, SPATS2L, COG6, NDUFB1, AGK, PRKAR2B, PDLIM1, GLOD4, PGAM4,
THUMPD1, ATL2, TRAPPC11, C1QB, SNRPD3, SNX2, NOP56, VAMP3, MYH13, TMEM109, CD14, LUZP1, HDLBP, LYRM4, PODXL, AP2B1, MYO1B, CAVIN3, SKP1, TCP1, NAP1L1, COPB2, MYCBP2, TBL2, MPC2,
GNA11, SSB, WDR37, RAB14, APPL1, ERLIN1, CRTAP, ABI1, GADD45GIP1, DHRS7C, KTN1, PRKAA1, ACTN4, COMT, DGAT1, PFKP, BLMH, PLEKHA7, PPP2CA, EIF3B, STAMBP, XPO7, FAM120A, SMARCA5, CALB2,
CPVL, GIT1, MBOAT7, CKAP4, MSN, IPO8, PLEKHA6, PACSIN2, CLTB, NEXN, KIF5B, GPX1, SERPINA3, MRPL9, PFN1, PARVA, HEXB, PLD3, PHKG2, HNRNPCL1, AHCY, CD63, RPS3, SHMT2, ZC3HAV1,
FRYL, PALM, SORBS2, SNX4, CD47, PSMD12, F13A1, GORASP2, GSTO1, UBA3, MTFMT, RPL9, SSBP1, TAGLN2, NAMPT, PALM2AKAP2, AGO1, RHOT2, UBA1, DUSP23, POLR2B, EIF2B3, CUTA, RUSF1, GPT,
RPS9, POLG2, ALDH18A1, PPP2R5E, MYOF, CUL4B, MNDA, SEC22B, PGD, IAH1, UPF1, RDX, ACO1, PRKG1, SYNPO2L, CORO1A, RAB5C, GNG7, SLC33A1, LARP4B, TFG, ARL1, BCAR1, SNX9, RARS1,
DSG2, ABRAXAS2, TRIOBP, KLC1, PEBP1, USP5, IPO5, RPL13, PSMA3, SET, HYOU1, NPPB, COG3, CCT3, RPS2, RCN1, ENDOD1, PAFAH1B1, SKIC3, RCN2, PPP5C, CNOT7, PTPMT1, ILF3, PRKAG2,
PLS3, MTR, LYPLA2, UPRT, OMA1, RAB9B, COG7, MCTS1, PGLS, PSMA1, DCTN3, PIGT, MYH7B, EIF3D, OXLD1, PLOD3, XPO1, SAR1A, EIF3A, FRY, STING1, PKP4, MAP4K4, TMEM245, KLKB1,
SERPINB1, RPL30, CLPTM1L, MAP4, HTRA1, TXNDC5, SCFD1, DDAH1, NIPSNAP3B, ELP1, UBE4A, HNRNPC, CNN2, SEC31A, PLCG2, MTDH, DDX42, CBR3, SPTBN1, GATM, FLOT1, DYNC1H1, OS9, RTRAF, AP1G1,
INSR, NUDT9, CD151, STAT2, VPS53, EPS15L1, ITIH3, XPNPEP1, PRKDC, NRAP, LMNB1, FDXR, UROS, DNAJC30, TSPO, UBE2H, EXOC3, S100A11, RPS24, AKAP13, MCEE, PSMA4, ITGB2, CD93, RPS6,
NXN, RPS18, PUS1, STRN, RAB2A, PSMB4, RABGAP1, PECAM1, AFDN, HSPA2, LGALS3, ARL2, CTSL, SELENOP, NLN, IQGAP2, WNT9B, MYO1E, SF3B1, PABPC4, RPN1, LDHD, VPS33B, LIMA1, DDOST,
EIF3H, USP15, HSPB8, LTBP2, XRCC6, CTNNA1, CARM1, AKR1C1, ASH2L, LMAN1, SLC9A1, RFTN1, HNRNPCL2, GSS, LETMD1, DGKA, RECQL, LCP1, GOLIM4, EEF1G, SVIL, RPL34, CRYZ, PXN, ILK,
MACF1, NUBP1, ACTR1A, NIT2, RPS15, RAB11B, EHD4, OAT, ANXA6, IL17D, PSMC3, TNS2, TOLLIP, DNAJC10, BRIX1, GET3, TMLHE, PNPO, AP2A1, ARMC6, AKR1C2, FERMT2, ESYT2, BST2, PLIN4,
PTGES3, RAB6D, VAT1L, CCDC22, DNAJB4, RAP2C, HINT3, CHID1, RBM12, PALMD, ARF4, TUBB4A, DPP3, PURA, PPIA, TUBB4B, SERPINF2, CD44, YTHDF3, HAPLN1, SAMHD1, CORO6, UAP1L1, CSPG4, MAP1B,
TBC1D4, COPG1, TBCE, SPARC, CD81, PPM1F, PPP1R7, USP47, OPA1, MYH10, KHDRBS3, PNPT1, ACACB, CCT7, ARRB1, TUBGCP3, RMDN1, ANK2, UACA, UTRN, ARHGEF12, FARSB, RTN4, SLC12A7, NMD3,
CUL4A, LTA4H, ERP44, PDXDC2P, TOMM22, RPL6, COPB1, ABCB8, PGAM1, PDXDC1, RPS4X, SEC23IP, PTGIS, VPS35, TUBA1A, GOPC, EIF4G1, DYNLL2, FGB, PRKAR2A, PI4K2A, MTAP, MAP1A, FKBP10, TNC,
RHOT1, ABAT, TXNRD2, CPNE3, TNPO1, APOD, TOR1A, PPP2R5A, CDH2, ATP6V1F, NDUFS3, HCCS, RNF114, EXOC7, DHX32, CTSV, VARS1, ALDH6A1, SLK, CSTB, CHST14, NDUFC1, RPL10A, ABTB2, CCDC50,
MVP, CXCL12, SLC27A3, FERMT3, RAB18, LYPLA1, AGRN, AKR1C4, ACTR3, ARPC1A, HNMT, PPME1, RWDD1, RALY, CRYM, AP3D1, CNDP2, SLC8A1, ATXN2, SERPINH1, TECRL, NAGK, PDCD6IP, APOO, NES,
YWHAQ, HSD17B12, ASCC3, MTHFD1, EMC2, MRPS14, ATP13A1, CLPTM1, DHRS7B, EHHADH, PRRC1, PDK1, ACSS2, ETF1, SYNE3, MRPS30, PSMA6, RPL14, CYB5R1, TIMM50, TGM2, GSPT1, EZR, ATL3, ALS2,
PTGR2, EML2, ANKRD1, HNRNPH1, PML, PSMD14, BAG5, ABHD10, VWF, CCT5, WDR1, GNPDA1, MFGE8, CD74, RPL26, PYHIN1, NAA10, ENG, GSTM3, UBXN4, RAB6A, FAF1, GFUS, PTPRA, ARHGDIA,
PPP2R2A, PRMT1, ELAVL1, ABCD1, COQ10B, TBCA, MICAL1, SPCS3, PPID, STAB1, PSMA7, EHD3, TAB1, UFL1, HAGH, COL15A1, TMEM43, RPL15, HSPH1, PPP3CA, GANAB, HIP1, FBXO2, APOB, LRRFIP2,
HNRNPR, RRBP1, CHKB, COPS7B, CARD19, EOGT, EEF2, DAB2, COPA, SETSIP, ANXA4, RHEB, CFL2, KDM3B, QRSL1, TFRC, FLNB, MXRA7, IQGAP1, USP7, MLYCD, MSRB3, ME1, PIP4K2A, AKR1C3,
TUBA4A, CHMP7, MAPRE2, LAP3, CTNNA3, SSH3, CASP1, GDI1, CRK, WASF2, PLVAP, MRPL41, AKAP12, GRK5, NDUFA12, SFXN1, ARCN1, ACTN1, EGFR, SLC16A7, FAHD1, QPRT, GMPS, YARS1, MRPL11,
HACL2, PDXP, ARHGEF6, C1S, DOCK1, NIT1, TANC1, CCT2, TIMP3, LMF2, MYO9B, EMC1, NSF, ARHGAP1, TPM4, FHIT, SRM, PSMF1, NPC1, GYG1, TIMM9, FGG, PPFIBP1, MRPS5, ARHGAP31,
RANBP1, NISCH, TBC1D13, SKIC8, FARSA, EHD1, SERPINB6, TPD52L1, PRG4, RAB1A, PSMC2, MANF, SETD3, PSME2, PPIB, DHX15, ARHGDIB, PI4KA, SYNE2, ESD, PLXNA1, CPT1A, RIGI, NHLRC2, ACADL,
CCDC69, ATRX, HNRNPCL4, RDH13, DNAJC3, DDX39B, MAOB, EIF2AK2, TRNT1, FBLIM1, NIPSNAP3A, CANX, OGA, CFI, RPL26L1, ARMC10, UBFD1, GALE, MRPL4, PON2, TGFB1I1, HSPA4L, IVD, DSTN, DYNC1LI2,
RBPMS2, BCAP31, EXOC2, IMPDH2, VPS26A, ATP6V1D, ARMC1, CHUK, RPL12, ACOT13, ROMO1, CTBP1, ACYP2, GLO1, GART, GNB1, CDS2, HSPA4, UBR4, VPS18, THY1, SERPINB9, H1-5, RANBP2, FABP3,
SND1, PDK2, RELCH, RPS19, MON2, RPN2, RPL3, ARHGAP17, EXOC1, PRDX4, PYGB, RBM10, CTNNB1, COMMD2, AAK1, IGFBP2, NPM1, LRRC59, PKP2, DYNC1I2, OXCT1, SRP9, RAN, PLCB1, ARPC2,
DARS1, PIK3CA, PREP
